Disease: CHIME syndrome
Species: Homo sapiens
Database: Orphanet rare diseases and associated genes
Description: CHIME syndrome is a rare ectodermal dysplasia syndrome characterized by ocular colobomas, cardiac defects, ichthyosiform dermatosis, intellectual disability, conductive hearing loss and epilepsy.
Identifier: ORPHA:3474
Parent terms: is a Congenital disorder of glycosylation with cardiac malformation as a major feature; is a Congenital disorder of glycosylation with deafness as a major feature; is a Ectodermal dysplasia syndrome; is a Multiple congenital anomalies/dysmorphic syndrome-intellectual disability; is a Disorder of glycosphingolipid and glycosylphosphatidylinositol anchor glycosylation; is a Congenital disorder of glycosylation with skin involvement; is a Congenital disorder of glycosylation with epilepsy as a major feature; is a Genetic multiple congenital anomalies/dysmorphic syndrome-intellectual disability; is a Syndromic genetic disorder with strabismus; is a Syndromic disorder with strabismus

Associated genes (1):
- PIGL (phosphatidylinositol glycan anchor biosynthesis class L): disease-causing germline mutation(s), PMID:22444671
